# IDD2 binding targets

Organism: Arabidopsis thaliana
Source: Plant Cistrome DAP-seq (O'Malley et al. 2016)
Assay: DAP-seq on PCR-amplified, unmethylated leaf genomic DNA
Peaks: 2023
Target rule: peak summit from 1,000 bp upstream to 200 bp downstream of the gene start

Genes with a peak near their start (732):
AT5G11475, PAO1, AT1G72720, AT2G44798, TRM9, AT1G60000, AT1G48280, AT5G46920, AT5G42700, SIRANBP, RTE1, AT1G42440, GATA20, AT1G56400, AT1G26590, AT1G58460, AMI1, AT5G03060, AT4G24110, MIR416, AT2G18969, AT4G13800, AT4G03120, HOL2, NTL8,
AT1G74929, IDD2, AT4G02480, AT1G62680, UGT76E11, PMAT2, MYB51, ARPN, AT2G39920, AT1G05650, AT2G03360, CYP71B38, AT2G35070, AT2G25530, AT3G27480, TAT7, NAC014, RPT2, AT3G58800, SULTR1;1, AT4G13540, XPL1, YAB2, AAS, HAOX1,
CRK2, AT2G43930, AT4G12170, SRP2, AT1G03810, CYP76G1, AT1G05577, AT2G31560, AT1G17147, AT3G53235, RTFL13, AT1G09220, CHAT, AT1G04330, AT4G29103, SCAB1, LOX5, AT1G07485, AT2G28120, AT1G01320, AT4G15390, AT1G31240, LOG2, emb2739, PUM9,
AT5G41730, AT3G05345, GXMT1, FIP37, AT3G17890, AT1G57590, MEE44, AT5G18420, PIL2, AT3G17998, SLY1, PES2, AT1G79529, AT3G48210, IPT1, GOX1, RPI2, AT4G29490, AT1G69790, BGAL14, emb2731, AT3G63020, AT3G17720, AT2G26780, AT1G60680,
WNK2, AT1G59690, AT1G17744, POLGAMMA2, NAKR2, Phox2, AT5G40847, AT1G71080, AT2G07213, EMB2083, AT1G76940, AT5G38378, AT2G22426, AT5G39895, AT4G03230, AT1G60900, CYS2, AT4G24204, FUS9, AT4G18680, XF1, ISA1, AMS, RR19, SPR1,
EDR2, AT4G19670, AT5G35560, AT1G56700, AT5G49120, AT5G21090, AT1G52615, AT3G25011, AT3G57340, AT2G37670, RLP57, SYP124, CYP71B26, EMB1006, AT1G71090, NAT12, AT5G60400, AT1G33870, CcdA, AT3G25013, PKS4, AT2G44060, AT1G77520, AT5G53750, AT4G33490,
AT5G55570, AT1G13930, AT1G67520, AT1G22830, AT5G62440, YAB3, TRM13, ERF3, AT5G59960, AT2G30230, AT4G28790, AT1G60630, PUM2, AT1G11710, AT4G12980, PP7, ZAP1, AT4G26940, AT3G26235, AT1G52618, RPP27, AT5G09630, HEN4, AT2G28790, AT1G03710,
AT4G21745, AT3G01930, AT1G68185, AT2G19146, RLP11, AT5G49100, AT3G08680, VAG2, AT5G53080, AT2G22820, AT2G23690, AT1G29000, PTAC9, AT3G59170, AT4G15755, WRKY9, MIR170, AT4G11355, NUDT12, AT5G62830, AT3G14140, AT1G71110, AT5G17950, HB6, PAP9,
RLP55, AAE15, AT1G09440, AT2G07687, CRS1, AT5G17795, AT1G12890, AT1G54420, AT4G09110, ANT, AT1G51670, AT4G32920, MYBC1, AT1G16170, AT2G24350, AT5G42560, AT2G40620, MSI3, AT5G48960, AT1G44780, AT5G64730, AT2G02103, AT3G46600, AT5G37360, CYSC1,
ACA3, AT3G56210, SMO2-1, RBP-DR1, EMB2754, SWEET6, SOB3, AT4G16550, MEE3, MYB101, AT4G29780, HB-12, AT5G42010, AT1G13608, ERF15, KLCR3, AT5G60966, AT5G01850, AT1G33590, BZO1, AT3G29430, AT5G14890, AT1G61930, AT4G37240, AT2G05510,
TMT1, AT1G72125, DPL1, UGT73C6, AT2G22620, AT1G72340, AT2G30830, MIR391, AT3G14380, U2.2, CAMS1, AT1G12070, NDA2, AGT2, AT4G21010, AT5G03220, IAR4, AT1G22882, AT2G33200, AT1G62000, VIP2, AT2G12905, AT4G20006, GH9B13, AT4G16770,
AT1G68070, WAKL6, AT5G52850, AT2G41090, PEI1, TAA1, WRKY19, AT2G10440, AT2G02835, AT4G02410, AT5G22720, AT2G33720, AT5G44600, ATIM, AT2G21120, AT5G09500, AT1G10310, CRR4, AT1G80130, PIL5, AT1G70750, PYL2, AT1G34470, AT5G57785, NAP,
AT2G30600, scpl36, AT4G03370, AT3G46810, AT4G26950, AT2G35760, AT3G15358, AT4G10910, GUS2, AT1G55205, NAC077, AT2G05270, AT5G38260, ATL63, EMB140, AT3G59150, AT3G02468, GPAT2, AT1G10850, ERF104, NRT2.5, AT4G26483, AT1G53560, AT2G39130, AT4G01170,
CIPK15, CRU2, SAMDC, AT1G28930, APD1, AT2G17240, AT1G16310, AT2G32190, AT5G49110, AT2G32415, RbcX2, AT1G67480, MAP70-5, AT5G48790, AT5G36960, AT1G77800, AT2G22060, ABI3, AT3G60540, Erv1, AT2G03010, FEY, SGB1, TAF12, ASL15,
AT2G33850, AT5G65445, AT5G61670, AT3G28216, AT4G19570, AT4G00893, ENGase85B, AT2G11015, AT3G27150, MIR404, AT4G27980, PANK1, AT5G23490, AT1G79600, AT5G05090, AT5G27220, MEE8, MIR398a, AT3G50880, AT4G17430, AT4G20250, AT1G67340, AT4G32610, ABO3, XLG1,
ARFA1D, AT1G28100, AT2G21630, AT2G41890, AT1G19086, AT3G48220, SCRL10, NAC004, AK-HSDH II, E12A11, GSTU16, AT3G22450, AT2G30740, AT5G55770, AT2G21237, LEC2, AT1G04684, NCED9, AT4G13170, AT4G16260, TRM34, ATG12A, TET3, AT1G12030, AT5G17930,
AT1G02740, AT1G12870, CYP94D1, GLR2.7, AT1G29040, AT1G03103, CRK3, AT3G04860, AT4G18422, AT4G29090, PERK4, AT1G49730, AT5G45700, AT3G27845, DFO, AT5G56369, AT5G16240, AT4G21970, AT3G28510, AT3G17850, AT4G17790, AT2G28690, AT3G57980, MYBR1, UTR2,
IQD27, AT1G02750, OASB, AT4G17390, AT1G31875, AT1G65120, AT5G03230, IRT2, MDH, AT3G24450, AT3G07750, AT5G21080, NADK3, AT1G73200, HSP60-2, MYB59, AT1G77790, IRX14, UGT74F2, NdhL, AT1G44970, AT5G19070, ATSDI1, RLK4, MT3,
UBP17, POLGAMMA1, AT1G65830, PUM11, AT1G21800, AT2G46550, GlcNAc1pUT2, SINAT2, AT4G24275, AT3G51220, BAG7, AT1G77780, AT4G29310, BLH8, AT1G34350, AT2G16594, GID1A, AT2G48020, SDP1-LIKE, TBL39, AT2G25052, ZIFL1, AT2G38740, PTAC18, FRU,
PUP1, AT2G25050, AT5G48335, AT2G40630, AT3G23633, AT1G08985, AT5G01260, TPR9, CIPK18, NAD-ME1, AT3G17130, AT3G54440, AT4G11270, AT1G77500, AT4G14780, AT5G49580, SEOR1, CYP96A12, AT4G29240, AT2G41780, AT4G15620, AT3G29070, AT5G66860, AT2G43550, PEP7,
UTR1, UCN, AT3G41761, NET4A, CXE17, AT4G40080, EC1.5, BRU6, AT2G48080, AT4G36635, AT4G32390, AT3G11760, BBX27, GONST2, AT4G11310, WOX13, AT5G05330, AT1G77145, SLAH2, AT3G29080, AT2G01010, ADR1, AT2G47250, AT5G24640, AT2G22440,
ERO2, AT1G71866, AT2G27800, AT1G51120, ARI16, AT2G41770, AT3G02100, AT5G54400, AT1G17030, AT5G26790, AT3G63006, iqd2, FRO5, AT1G20310, UPM1, AT1G06640, PLL1, AT1G77400, AT1G49245, MAF5, MIR156g, CYP77B1, AT5G23610, AT5G66390, AT2G43540,
AT2G08986, RHA1B, WNK10, AT2G45990, AT4G33800, XTH19, UMAMIT6, AT3G09450, AT5G13360, CEV1, AT4G35980, RIE1, SCPL19, RPL12-C, MIR166c, AGO1, AT2G35637, AT5G43180, TBL7, AT5G05180, AT3G59110, RLK, MYB27, LAS1, AT2G11462,
AT1G09880, AT3G15350, AT1G66940, AT3G63003, PME2, RAB7A, FRO8, PLPB, NTMC2T6.2, AT5G26114, PP5.2, AT4G26340, LrgB, VPS20.1, AT2G02026, NAC049, AT2G01023, AT5G43390, LUP5, PIN1, AT1G52420, AT2G02840, AT5G01250, AT5G41740, AT4G33830,
MYB49, AT5G16980, TPR6, AT4G08250, NRP1, ERF10, AT2G43760, AT3G13000, TEM1, AT5G40140, AT3G54450, CLC-A, AT4G26470, AT5G61260, AT2G27228, EBP, AT3G50695, AT1G69840, AT2G09795, AAT, ORA47, AT1G64628, AT4G32175, AT1G25570, AT1G34570,
AT3G50800, BLH7, ERL2, AT2G46662, AT1G14450, AT1G44770, AT2G01021, AT2G01020, AT2G42640, AGL104, MYB66, CYP94B3, SCL3, AT5G14460, AOP3, AT1G62420, CIPK26, AT5G10340, ACR3, AT4G29480, AT1G70020, AT1G56020, AT5G40540, WRKY36, TRI,
AT3G44630, IAMT1, AOX1C, RPL, SAG12, TLP8, AT3G59940, NET3A, AT4G11990, TOM22-I, TBL32, PPa3, AT5G38030, MYB96, AT4G21020, RUG1, NET4B, AT1G22810, bZIP4, ALN, AT5G54780, AT5G52880, AT5G25230, AT5G16235, AT1G79520,
ABCG4, AT5G18590, MCT1, AT1G03100, AT4G04200, AT1G16080, EXO70H2, AT5G46871, AT1G02770, AT1G16180, AT2G05500, AT4G38810, AT2G31550, WAK1, UGT72B3, AT3G47800, AT5G28830, LGT5, AT3G28220, EIL2, IDD1, AT4G11690, AT-HF, AT3G57640, AT5G41920,
AT1G54410, CR4, AT5G65305, AT1G68568, AT3G15570, AT1G29030, OZF2, AT1G48180, CIPK13, ACA8, AT1G30200, AT2G47670, AT3G21670, ABCA6, TPR12, AT5G18990, AT5G62460, LDL1, LHW, AT1G19460, BAM1, KCO2, AT4G00895, AATP1, AT5G01150,
AT5G48310, AT2G31740, SHN1, PRAF1, AT3G45660, AT3G11325, AT5G44680

Family: C2H2
Product: indeterminate(ID)-domain 2
GEO sample: GSM1925239
